RFX3 (Homo sapiens): relations recorded in MSigDB transcription factor motif sets

RFX3 has its expression controlled by ALX1; DBP; FOXA1; FOXF2; FOXO3; FOXO4; HSF1; IL10; IRF7; LEF1; MAZ; MEF2A; MEIS1; MYB; NKX2-1; PAX4; POU3F1; POU6F1; PRRX2; SOX5; TCF3; TGIF1; TLX2; TRAF4; VSX1.